arrhythmogenic right ventricular cardiomyopathy
Mus musculus, Rat Genome Database disease ontology annotations

An intrinsic cardiomyopathy that is characterized by hypokinetic areas involving the free wall of the right ventricle, with fibrofatty replacement of the right ventricular myocardium, with associated arrhythmias originating in the right ventricle and limited or no involvement of the left ventricle.

Identifier: DOID:0050431
Synonyms: Arrhythmogenic Right Ventricular Cardiomyopathy Dysplasia; Arrhythmogenic Right Ventricular Dysplasia; ARVC; ARVD; ARVD-C; CARDIOMYOPATHY, ARVC
Parent terms: is a intrinsic cardiomyopathy; is a congenital heart disease
Child terms with annotated genes: catecholaminergic polymorphic ventricular tachycardia 1 (10); myofibrillar myopathy 1 (5); Naxos disease (3); arrhythmogenic right ventricular dysplasia 14 (2); arrhythmogenic right ventricular dysplasia 1 (6); arrhythmogenic right ventricular dysplasia 5 (2); arrhythmogenic right ventricular dysplasia 8 (2); arrhythmogenic right ventricular dysplasia 9 (9); arrhythmogenic right ventricular dysplasia 10 (3); arrhythmogenic right ventricular dysplasia 11 (1); arrhythmogenic right ventricular dysplasia 12 (1); arrhythmogenic right ventricular dysplasia 13 (1)
Evidence codes: IAGP association of genotype and phenotype; IEP expression pattern; IMP mutant phenotype; ISO sequence orthology

Genes annotated directly (40):
- Actn2 (actinin alpha 2): ISO PMID:11078270
- Alpk3 (alpha-kinase 3): ISO from ClinVar PMID:21441111
- Bag3 (BCL2-associated athanogene 3): ISO from ClinVar PMID:21898660
- Cdh2 (cadherin 2): ISO from ClinVar PMID:25741868; ISO PMID:28280076; ISO PMID:28326674
- Cradd (CASP2 and RIPK1 domain containing adaptor with death domain): ISO from ClinVar; ISO from ClinVar PMID:25741868
- Des (desmin): IEP PMID:27412010; ISO from ClinVar PMID:24033266; ISO PMID:29212896
- Dmd (dystrophin, muscular dystrophy): ISO from ClinVar PMID:25741868
- Dsc2 (desmocollin 2): IEP PMID:27412010; IEP PMID:27834139; ISO from ClinVar PMID:1245073; 2 more | susceptibility, ISO PMID:25497880
- Dsg2 (desmoglein 2): IAGP from MouseDO; IMP PMID:26085008; ISO from ClinVar PMID:12586364; 4 more | ameliorates, IMP PMID:32376797 | severity, ISO PMID:30239670 | susceptibility, ISO PMID:30454721
- Dsp (desmoplakin): ISO from ClinVar PMID:10594734; ISO PMID:12875771
- Flnc (filamin C, gamma): ISO from ClinVar PMID:25741868
- Gja1 (gap junction protein, alpha 1): IEP PMID:27412010; ISO PMID:23178689; ISO PMID:26850880
- Il6ra (interleukin 6 receptor, alpha): ISO PMID:21859801
- Jup (junction plakoglobin): ISO PMID:23178689; ISO from ClinVar PMID:24033266
- Kcne1 (potassium voltage-gated channel, Isk-related subfamily, member 1): ISO from ClinVar PMID:10400998
- Lama4 (laminin, alpha 4): ISO from ClinVar PMID:25741868
- Lmna (lamin A): ISO from ClinVar PMID:17377071; ISO from ClinVar PMID:22224630; ISO from ClinVar PMID:25741868; 1 more
- Mir130a (microRNA 130a): IMP PMID:27834139
- Mir320 (microRNA 320): ISO PMID:28684747
- Mybpc3 (myosin binding protein C, cardiac): ISO from ClinVar PMID:11499719
- Myh6 (myosin, heavy polypeptide 6, cardiac muscle, alpha): ISO from ClinVar PMID:16199547
- Myh7 (myosin, heavy polypeptide 7, cardiac muscle, beta): ISO from ClinVar PMID:10024460; ISO from ClinVar PMID:21310275
- Myl2 (myosin, light polypeptide 2, regulatory, cardiac, slow): ISO from ClinVar PMID:23861362
- Myom1 (myomesin 1): ISO from ClinVar PMID:28492532
- Pdlim3 (PDZ and LIM domain 3): IAGP from MouseDO
- Pkp2 (plakophilin 2): IMP PMID:27412010; ISO from ClinVar PMID:11790773; ISO from ClinVar PMID:15489853; 4 more
- Ppp1r13l (protein phosphatase 1, regulatory subunit 13 like): IAGP from MouseDO
- Prdm16 (PR domain containing 16): ISO from ClinVar PMID:25741868
- Ptpn11 (protein tyrosine phosphatase, non-receptor type 11): ISO from ClinVar PMID:25741868
- Rbm20 (RNA binding motif protein 20): ISO from ClinVar PMID:25741868
- Ryr2 (ryanodine receptor 2, cardiac): ISO from ClinVar PMID:11159936; ISO from ClinVar PMID:24981977 | susceptibility, ISO PMID:11159936
- Scn5a (sodium channel, voltage-gated, type V, alpha): ISO from ClinVar PMID:10973849; ISO PMID:23178689
- Sdha (succinate dehydrogenase complex, subunit A, flavoprotein (Fp)): ISO from ClinVar PMID:25394176
- Shoc2 (Shoc2, leucine rich repeat scaffold protein): ISO from ClinVar PMID:25741868
- Sos1 (SOS Ras/Rac guanine nucleotide exchange factor 1): ISO from ClinVar PMID:17143282
- Tgfb3 (transforming growth factor, beta 3): ISO from ClinVar PMID:25741868
- Tmem43 (transmembrane protein 43): ISO from ClinVar PMID:18313022; ISO from ClinVar PMID:25741868
- Tmpo (thymopoietin): ISO from ClinVar PMID:23861362
- Trpm4 (transient receptor potential cation channel, subfamily M, member 4): ISO from ClinVar PMID:25741868
- Ttn (titin): ISO from ClinVar PMID:17576681; ISO from ClinVar PMID:23396983

Further genes annotated to more specific terms (18):
Ank2 Calm1 Casq2 Chchd10 Ctnna3 Dync2h1 Ldb3 Obscn Plec Ppp1r3a Prkar1a Rpsa Rsrp1 Sftpc Snrnp48 Tpm1 Trdn Tubb3
